# PD217411

Organism: Homo sapiens
Source: Probes & Drugs

Targets (5):
- CA12 (carbonic anhydrase 12): biochemical pActivity 6.74
- CA1 (carbonic anhydrase 1): biochemical pActivity 6.43
- PTPN7 (protein tyrosine phosphatase non-receptor type 7): biochemical pActivity 4.29
- CA9 (carbonic anhydrase 9): biochemical pActivity 6.39
- CA2 (carbonic anhydrase 2): biochemical pActivity 8.05
